Organism: Mus musculus
Source: miEAA, miRTarBase mature

microRNAs (1):
- mmu-miR-24-3p

microRNA set: Gpr37l1
